Organism: Mus musculus
Source: Alliance of Genome Resources curated wild-type expression
Aspect: anatomical structure
Further genes annotated only to more specific terms: 991

Genes expressed here (22):
- Spry2 (sprouty RTK signaling antagonist 2): (TS20, RNA in situ) PMID:24055172
- Gli1 (GLI-Kruppel family member GLI1): (TS17, RNA in situ) PMID:31638440
- Melk (maternal embryonic leucine zipper kinase): (TS19, RNA in situ) PMID:10417823
- Axin2 (axin 2): (TS23, RNA in situ) PMID:18367164; (TS21, RNA in situ) PMID:18367164
- Wfdc1 (WAP four-disulfide core domain 1): (TS24, RNA in situ) PMID:39947419
- Bmp7 (bone morphogenetic protein 7): (TS20, knock-in reporter) PMID:19563471
- Spry1 (sprouty RTK signaling antagonist 1): (TS20, RNA in situ) PMID:24055172
- Ptn (pleiotrophin): (TS22, immunohistochemistry) PMID:7867507
- Mdk (midkine): (TS22, immunohistochemistry) PMID:7867507
- Etv4 (ets variant 4): (TS20, RNA in situ) PMID:24055172
- Dusp6 (dual specificity phosphatase 6): (TS20, RNA in situ) PMID:24055172
- Klf5 (Kruppel-like transcription factor 5): (TS20, RNA in situ) PMID:21600198
- Tfap2b (transcription factor AP-2 beta): (TS17, RNA in situ) PMID:31638440; (TS20, RNA in situ) PMID:31638440
- Etv5 (ets variant 5): (TS20, RNA in situ) PMID:24055172
- Krt18 (keratin 18): (TS18, RNA in situ) PMID:15615879; (TS17, RNA in situ) PMID:15615879
- Ptk7 (PTK7 protein tyrosine kinase 7): (TS21, RNA in situ) PMID:20704721
- Fgfr2 (fibroblast growth factor receptor 2): (TS23, RNA in situ) PMID:38921483
- Mki67 (antigen identified by monoclonal antibody Ki 67): (TS23, immunohistochemistry) PMID:38921483
- Cdh1 (cadherin 1): (TS23, immunohistochemistry) PMID:38921483
- Dach1 (dachshund family transcription factor 1): (TS20, immunohistochemistry) PMID:11543628
- Ptprg (protein tyrosine phosphatase receptor type G): (TS22, knock-in reporter) PMID:16782895
- Dkk1 (dickkopf WNT signaling pathway inhibitor 1): (TS20, RNA in situ) PMID:15527894

Structure: eye epithelium
Identifier: EMAPA:35957
Parent terms: is a sensory organ epithelium; part of eye
Child terms with annotated genes: cornea epithelium (193); lens vesicle epithelium (75); eyelid epithelium (76); lens epithelium (276); ciliary epithelium (20); iris epithelium (3); retina epithelium (667)
